Organism: Homo sapiens
Source: miEAA, Cellular miRNAome Highly expressed mature

microRNAs (11):
- hsa-miR-26a-5p
- hsa-miR-181a-5p
- hsa-miR-191-5p
- hsa-miR-142-5p
- hsa-miR-143-3p
- hsa-miR-223-3p
- hsa-miR-92a-3p
- hsa-miR-16-5p
- hsa-miR-148a-3p
- hsa-miR-22-3p
- hsa-miR-30e-5p

microRNA set: Highly expressed in CD15 cell
